# TG(18:3(6Z,9Z,12Z)/22:5(7Z,10Z,13Z,16Z,19Z)/22:6(4Z,7Z,10Z,13Z,16Z,19Z))

Organism: Homo sapiens
Source: Harmonizome dataset HMDB Metabolites of Enzymes
Set type: metabolite
Association: protein-metabolite associations by manual literature curation
Measurement: association by literature curation

Genes (34):
CETP MOGAT3 LIPA P4HB DGAT2 PNLIP LPL PNPLA4 CD36 PNLIPRP2 LIPC MOGAT1 SLC27A1 PLB1 DGAT1 CEL PNLIPRP1 CPT1A LIPF PNPLA3 APOE LIPG APOB CPT2 MOGAT2
CPT1B CES1 MTTP LIPE APOA5 APOC3 APOA4 APOA1 MGLL

Link: http://www.hmdb.ca/metabolites/HMDB53235
